# PMC6627782 F3

Organism: Homo sapiens
Source: Enrichr library PFOCR Pathways 2023
Set type: genes read from a pathway figure of a published paper
Resource: https://pfocr.wikipathways.org/

Genes (9):
AKT1 AKT1S1 DEPTOR MAPK8 MLST8 MTOR RPS6 RPS6KB1 RPTOR

Study: PMC6627782
